# Hypothermia

Organism: Mus musculus
Source: Rat Genome Database disease ontology annotations
Evidence codes: IEP expression pattern; IGI genetic interaction; IMP mutant phenotype; ISO sequence orthology

Lower than normal body temperature, especially in warm-blooded animals.

Genes annotated directly (38):
- Abca12 (ATP-binding cassette, sub-family A member 12): ISO from ClinVar PMID:19664001
- Acss1 (acyl-CoA synthetase short-chain family member 1): IMP PMID:19187775
- Bcl2 (B cell leukemia/lymphoma 2): ISO PMID:25996932
- Btk (Bruton agammaglobulinemia tyrosine kinase): exacerbates, IGI PMID:26581914
- Ccl20 (C-C motif chemokine ligand 20): ISO PMID:16469832
- Chrnb2 (cholinergic receptor nicotinic beta 2 subunit): ISO from CTD PMID:14982698
- Cirbp (cold inducible RNA binding protein): severity, ISO PMID:31271215
- Cnr1 (cannabinoid receptor 1): ISO from CTD PMID:27149200
- Cxcl10 (C-X-C motif chemokine ligand 10): ISO PMID:16469832
- Fas (Fas cell surface death receptor): ISO PMID:18410517
- Fasl (Fas ligand): ISO PMID:18410517
- Gcg (glucagon): ISO from CTD PMID:10464538
- Gnrh1 (gonadotropin releasing hormone 1): ISO from CTD PMID:6350720
- Hcrt (hypocretin): ISO from CTD PMID:26799708
- Hsf1 (heat shock factor 1): ISO PMID:25996932
- Il12a (interleukin 12a): ISO from CTD PMID:16369138
- Il12b (interleukin 12b): ISO from CTD PMID:16369138
- Ivd (isovaleryl coenzyme A dehydrogenase): ISO from ClinVar PMID:25741868
- Lhb (luteinizing hormone beta): ISO from CTD PMID:6350720
- Mdm2 (MDM2 proto-oncogene): ISO PMID:15777295
- Ncf1 (neutrophil cytosolic factor 1): ISO from CTD PMID:30366073
- Nos2 (nitric oxide synthase 2, inducible): ISO from CTD PMID:24675228
- Oprd1 (opioid receptor, delta 1): ISO PMID:21377399
- Pf4 (platelet factor 4): IEP PMID:31237986
- Ppbp (pro-platelet basic protein): IEP PMID:31237986
- Ppp1r21 (protein phosphatase 1, regulatory subunit 21): ISO from ClinVar PMID:25741868
- Prkcd (protein kinase C, delta): ISO from CTD PMID:30366073
- Pura (purine rich element binding protein A): ISO from ClinVar PMID:25741868
- Selp (selectin, platelet): IEP PMID:31237986
- Sod1 (superoxide dismutase 1, soluble): ISO from CTD PMID:11731100
- Tmem70 (transmembrane protein 70): ISO from ClinVar PMID:17576681
- Tnf (tumor necrosis factor): ISO from CTD PMID:16369138
- Trh (thyrotropin releasing hormone): ISO from CTD PMID:6350720
- Trpv1 (transient receptor potential cation channel, subfamily V, member 1): ISO PMID:15950380
- Tshb (thyroid stimulating hormone, beta subunit): ISO from CTD PMID:6350720
- Ttr (transthyretin): ISO PMID:21377399
- Vwf (Von Willebrand factor): IEP PMID:31237986
- Zfp91 (zinc finger protein 91): ISO from CTD PMID:34942311

Further genes annotated to more specific terms (1):
- Ryr1 (ryanodine receptor 1, skeletal muscle)

Identifier: DOID:9002395
Synonyms: Accidental Hypothermia; Accidental Hypothermias; Hypothermias
Parent terms: is a Body Temperature Changes
Child terms with annotated genes: Malignant Hypothermia (1)
